Set: BDNF TrkB signaling
Species: Homo sapiens
Database: Harmonizome dataset WikiPathways Pathways 2024
Link: https://www.wikipathways.org/pathways/WP3676.html
Set type: pathway
Association: protein-pathway associations from curated pathways
Measurement: association by literature curation

Genes (33):
ADCY1, AKT1, ARC, BDNF, BRAF, CREB1, DLG4, EEF2K, EIF4EBP1, GAB1, GAB2, GRB2, GRIN1, HOMER1, HRAS, KRAS, MAP2K1, MAPK1, MKNK1, MTOR, NRAS, NTRK2, PIK3CG, PLCG1, RHEB,
RPS6KA1, RPS6KB1, SHC1, SOS1, TRPC3, TRPC6, TSC1, TSC2
